Organism: Mus musculus
Source: Alliance of Genome Resources disease annotations
Evidence codes: IEA electronic annotation

Associated genes (1):
- Flna (filamin, alpha): implicated via orthology, IEA based on FLNA (Hsa)

Disease: otopalatodigital syndrome type 2
An otopalatodigital syndrome spectrum disorder characterized by disabling skeletal anomalies and variable malformations in the hindbrain, heart, intestines, and kidneys that frequently lead to perinatal death in males and less severe phenotypes in females that has material basis in hemizygous or heterozygous mutation in exons 3, 4, or 5 in males or exons 28 or 29 in females of the FLNA gene on chromosome Xq28.
Identifier: DOID:0111784
Synonyms: Andre syndrome; Faciopalatoosseous syndrome; FPO; OPD2; OPD II Syndrome; OPD Syndrome 2
Parent terms: is a X-linked dominant disease; is a otopalatodigital syndrome spectrum disorder
